DGIdb Drug Targets 2026
Organism: Homo sapiens
Source: Harmonizome
Sets of proteins targeted by drugs by data aggregation

CHRM1, CHRM4 (OXYPHENONIUM)
OPRD1, OPRK1, OPRM1 (CODEINE SULFATE)
MUC16 (OREGOVOMAB)
NPY5R, NPY2R (NPY-(3-36) (PIG))
SQLE (NAFTIFINE)
HRH1 (OLOPATADINE)
SLC33A1 ([14C]ACETYLCOA)
PTK2 (COMPOUND 30 [PMID: 23414845])
P2RY14 (MRS4478)
TACR1 (SUBSTANCE P-(4-11))
GCGR (MK-3577)
SSTR3 (ACQ090)
CD276 (IODINE I 124 OMBURTAMAB)
CYP7B1 (ANTI-DIABETIC AGENT)
TARDBP (ANDROSTERONE; An androstanoid that is 5alpha-androstane having a hydroxy substituent at the 3alpha-position and an oxo group at the 17-position. It is a metabolite of dehydroepiandrosterone . (Chemical Entities of Biological Interest Ontology, CHEBI_16032))
KCNA5 (XEN-D0101)
HCAR2 (PARA-COUMARIC ACID)
GRM4 (COMPOUND 7 [PMID: 20638279])
MAP3K7 (COMPOUND 12 [PMID: 27448772])
DRD2 (BROMOPRIDE)
OXER1 (S‐Y048)
EPOR (EPOETIN THETA)
PTGER3, PTGFR, PTGER1, PTGER4, PTGER2 (BUTAPROST)
CDC42 (SECRAMINE A)
GNRHR ([125I]GNRH I (HUMAN, MOUSE, RAT))
SERPINC1, F2, F10 (ANTITHROMBIN ALFA)
PDE4A, PDE4B, CFTR, PDE4C, PDE4D (ROFLUMILAST)
OXTR (L-366,875)
CYP1A2 (EPIRIZOLE)
PTGDR2 (13,14-DIHYDRO-15-KETO-PGD2)
